Organism: Mus musculus (genes given as human orthologs)
Source: Harmonizome dataset MPO Gene-Phenotype Associations
Set type: phenotype
Association: gene-phenotype associations from phenotyping studies of knockout mice
Measurement: association by various assays depending on phenotype

Genes (34):
ELF4, PNLIPRP2, CHRM1, TAP1, SERPINB9, IL6, UNC13D, PTPRC, RABGGTA, ITGAL, CD226, TOX, GZMB, INPP5D, GZMA, XCL1, PSME2, PRF1, STX11, IL2, PNP, PIK3CG, CD3G, FASLG, LYST,
TNFSF14, LCK, BATF3, TAPBP, IL21R, RAB27A, MBTPS1, CD7, REL

Set: decreased cytotoxic t cell cytolysis
impaired ability of cytotoxic T cells to induce pathological breakdown of target cells by the destruction of their outer membrane (Mammalian Phenotype Ontology, MP_0005079)
Link: http://www.informatics.jax.org/searches/Phat.cgi?id=MP:0005079
